# regulation of synaptic plasticity by receptor localization to synapse

Organism: Canis lupus familiaris
Source: Gene Ontology annotations
Aspect: biological process
Evidence codes: IBA biological aspect of ancestor

Any process that modulates synaptic plasticity, the ability of synapses to change as circumstances require, via receptor localization to the synapse, the junction between a nerve fiber of one neuron and another neuron or muscle fiber or glial cell. Processes may include receptor transport to, and/or maintenance at, the synapse.

Genes annotated directly (1):
- ANKS1B (ankyrin repeat and sterile alpha motif domain containing 1B): involved in, IBA

Identifier: GO:1900383
Synonyms: regulation of synaptic plasticity by receptor localisation to synapse
Parent terms: is a receptor localization to synapse
